exudative vitreoretinopathy 6
Mus musculus, Alliance of Genome Resources disease annotations

An exudative vitreoretinopathy that has material basis in heterozygous mutation in the ZNF408 gene on chromosome 11p11.2.

Identifier: DOID:0111410
Synonyms: EVR6
Parent terms: is a exudative vitreoretinopathy; is a autosomal dominant disease
Evidence codes: IEA electronic annotation

Associated genes (1):
- Zfp408 (zinc finger protein 408): implicated via orthology, IEA based on ZNF408 (Hsa)
